# regulation of endocytosis (GO:0030100)

Organism: Saccharomyces cerevisiae
Source: YeastEnrichr library GO Biological Process 2018
Set type: genes annotated to a Gene Ontology biological process

Genes (12):
PRK1, RSP5, SLG1, NPR1, AKL1, ROM2, ARK1, AKR1, TOR2, FKS1, RHO1, CLC1
